Set: LAMP5+ BMP2+ Layer 1 GABAergic Neuron CL0000617
Species: Homo sapiens
Database: Enrichr library Azimuth Cell Types 2021
Set type: marker genes of a cell type
Resource: https://azimuth.hubmapconsortium.org/

Genes (10):
ALK BMP2 CXCL14 LAMP5 NDNF NPNT PBX1 RBFOX1 RELN SYT1
